Spastic Paraplegia, Hereditary
Homo sapiens, DisGeNET, all sources

UMLS: C0037773
Class: Disease or Syndrome

Score 0.3 or more (20):
- FA2H (fatty acid 2-hydroxylase)
- KIF5A (kinesin family member 5A)
- CYP7B1 (cytochrome P450 family 7 subfamily B member 1)
- ERLIN2 (ER lipid raft associated 2)
- SPAST (spastin)
- SPG7 (SPG7 matrix AAA peptidase subunit, paraplegin)
- ATL1 (atlastin GTPase 1)
- REEP1 (receptor accessory protein 1)
- SPG11 (SPG11 vesicle trafficking associated, spatacsin)
- PNPLA6 (patatin like domain 6, lysophospholipase)
- ZFYVE26 (zinc finger FYVE-type containing 26)
- KIF1A (kinesin family member 1A)
- CYP2U1 (cytochrome P450 family 2 subfamily U member 1)
- L1CAM (L1 cell adhesion molecule)
- UBAP1 (ubiquitin associated protein 1)
- DDHD1 (DDHD domain containing 1)
- ERLIN1 (ER lipid raft associated 1)
- ABCD1 (ATP binding cassette subfamily D member 1)
- TECPR2 (tectonin beta-propeller repeat containing 2)
- PQBP1 (polyglutamine binding protein 1)

Score 0.1 to 0.3 (10):
- HSPD1 (heat shock protein family D (Hsp60) member 1)
- DDHD2 (DDHD domain containing 2)
- PLP1 (proteolipid protein 1)
- BORCS7 (BLOC-1 related complex subunit 7)
- NIPA1 (NIPA magnesium transporter 1)
- GBA2 (glucosylceramidase beta 2)
- C19orf12 (chromosome 19 open reading frame 12)
- EPHB1 (EPH receptor B1)
- HSP90B2P (heat shock protein 90 beta family member 2, pseudogene)
- KY (kyphoscoliosis peptidase)

Score below 0.1, mostly text-mined (93):
- WASHC5 (WASH complex subunit 5)
- FXN (frataxin)
- SPART (spartin)
- CAPN1 (calpain 1)
- VCP (valosin containing protein)
- GJC2 (gap junction protein gamma 2)
- B4GALNT1 (beta-1,4-N-acetyl-galactosaminyltransferase 1)
- PLA2G6 (phospholipase A2 group VI)
- MAD2L1BP (MAD2L1 binding protein)
- AP5Z1 (adaptor related protein complex 5 subunit zeta 1)
- TFG (trafficking from ER to golgi regulator)
- KIF1B (kinesin family member 1B)
- BICD2 (BICD cargo adaptor 2)
- ATP13A2 (ATPase cation transporting 13A2)
- IFT122 (intraflagellar transport 122)
- ALS2 (alsin Rho guanine nucleotide exchange factor ALS2)
- SPG16 (spastic paraplegia 16 (complicated, X-linked recessive))
- DNM2 (dynamin 2)
- KIF5B (kinesin family member 5B)
- KIF5C (kinesin family member 5C)
- ALDH18A1 (aldehyde dehydrogenase 18 family member A1)
- ATXN2 (ataxin 2)
- AP4M1 (adaptor related protein complex 4 subunit mu 1)
- KIF1C (kinesin family member 1C)
- AFG3L2 (AFG3 like matrix AAA peptidase subunit 2)
- IMMT (inner membrane mitochondrial protein)
- AP4E1 (adaptor related protein complex 4 subunit epsilon 1)
- BSCL2 (BSCL2 lipid droplet biogenesis associated, seipin)
- HSPA14 (heat shock protein family A (Hsp70) member 14)
- REEP2 (receptor accessory protein 2)
- SPG21 (SPG21 abhydrolase domain containing, maspardin)
- ZFYVE27 (zinc finger FYVE-type containing 27)
- C9orf72 (C9orf72-SMCR8 complex subunit)
- APP (amyloid beta precursor protein)
- ATP1A1 (ATPase Na+/K+ transporting subunit alpha 1)
- CACNA1A (calcium voltage-gated channel subunit alpha1 A)
- CDSN (corneodesmosin)
- CUX1 (cut like homeobox 1)
- CYP2B6 (cytochrome P450 family 2 subfamily B member 6)
- DCTN1 (dynactin subunit 1)
- DYNC1H1 (dynein cytoplasmic 1 heavy chain 1)
- HSPA4 (heat shock protein family A (Hsp70) member 4)
- HSPE1 (heat shock protein family E (Hsp10) member 1)
- ITPR1 (inositol 1,4,5-trisphosphate receptor type 1)
- KCNA2 (potassium voltage-gated channel subfamily A member 2)
- LY6E (lymphocyte antigen 6 family member E)
- MAG (myelin associated glycoprotein)
- ATXN3 (ataxin 3)
- MT-ATP6 (mitochondrially encoded ATP synthase 6)
- NEFL (neurofilament light chain)
- NPPA (natriuretic peptide A)
- PCBP1 (poly(rC) binding protein 1)
- MAPK8 (mitogen-activated protein kinase 8)
- PTHLH (parathyroid hormone like hormone)
- PCYT2 (phosphate cytidylyltransferase 2, ethanolamine)
- RTN1 (reticulon 1)
- RTN2 (reticulon 2)
- ATXN7 (ataxin 7)
- SLC1A2 (solute carrier family 1 member 2)
- SLC2A1 (solute carrier family 2 member 1)
- SNCA (synuclein alpha)
- UCHL1 (ubiquitin C-terminal hydrolase L1)
- VTN (vitronectin)
- AAAS (aladin WD repeat nucleoporin)
- ST3GAL5 (ST3 beta-galactoside alpha-2,3-sialyltransferase 5)
- SLC33A1 (solute carrier family 33 member 1)
- ABCB6 (ATP binding cassette subfamily B member 6 (LAN blood group))
- TUBB4A (tubulin beta 4A class IVa)
- NOP56 (NOP56 ribonucleoprotein)
- AP4B1 (adaptor related protein complex 4 subunit beta 1)
- YME1L1 (YME1 like 1 ATPase)
- POLR3A (RNA polymerase III subunit A)
- AP4S1 (adaptor related protein complex 4 subunit sigma 1)
- NT5C2 (5'-nucleotidase, cytosolic II)
- ARL6IP1 (ARL6 interacting reticulophagy regulator 1)
- SYNE1 (spectrin repeat containing nuclear envelope protein 1)
- DSTYK (dual serine/threonine and tyrosine protein kinase)
- PRDX5 (peroxiredoxin 5)
- UBQLN2 (ubiquilin 2)
- CYP39A1 (cytochrome P450 family 39 subfamily A member 1)
- ATAD3A (ATPase family AAA domain containing 3A)
- PDXP (pyridoxal phosphatase)
- RNASEH2B (ribonuclease H2 subunit B)
- MAP1LC3B (microtubule associated protein 1 light chain 3 beta)
- RNF170 (ring finger protein 170)
- FAR1 (fatty acyl-CoA reductase 1)
- DPY30 (dpy-30 histone methyltransferase complex regulatory subunit)
- GPT2 (glutamic--pyruvic transaminase 2)
- SELENOI (selenoprotein I)
- SPG19 (spastic paraplegia 19 (autosomal dominant))
- IBA57 (iron-sulfur cluster assembly factor IBA57)
- SPG29 (spastic paraplegia 29 (autosomal dominant))
- AAA1 (aortic aneurysm, familial abdominal 1)
